Set: wnt11
Species: Homo sapiens
Database: Harmonizome dataset GeneRIF Biological Term Annotations
Description: wingless-type MMTV integration site family, member 11. The WNT gene family consists of structurally related genes which encode secreted signaling proteins. These proteins have been implicated in oncogenesis and in several developmental processes, including regulation of cell fate and patterning during embryogenesis. This gene is a member of the WNT gene family. It encodes a protein which shows 97%, 85%, and 63% amino acid identity with mouse, chicken, and Xenopus Wnt11 protein, respectively. This gene may play roles in the development of skeleton, kidney and lung, and is considered to be a plausible candidate gene for High Bone Mass Syndrome. [provided by RefSeq, Jul 2008] (NCBI Entrez Gene Database, 7481)
Set type: biological term
Association: gene-biological term associations from literature-supported statements describing functions of genes
Measurement: association by literature curation

Genes (14):
KRT16 WNT11 CTNNB1 ESR2 GATA3 AR ESRRA WNT5A WNT16 WNT4 GBX2 SPRY2 ERG MMP28
